Organism: Macaca mulatta
Source: Gene Ontology annotations
Aspect: biological process
Evidence codes: IEA electronic annotation

Genes annotated directly (3):
- DLL1 (delta like canonical Notch ligand 1): involved in, IEA
- HEYL (hes related family bHLH transcription factor with YRPW motif like): involved in, IEA
- NOTCH2 (notch receptor 2): involved in, IEA

Further genes annotated to more specific terms (1):
PKD1

GO term: proximal tubule development
The process whose specific outcome is the progression of the proximal tubule over time, from its formation to the mature structure. In mammals, the proximal tubule is a nephron tubule that connects Bowman's capsule to the descending thin limb of the loop of Henle. It has a brush border epithelial morphology.
Identifier: GO:0072014
Parent terms: is a nephron tubule development
Child terms with annotated genes: metanephric proximal tubule development (1)
